L1 arrest Ce
Caenorhabditis elegans, WormBase development annotations

The stage in which first stage larvae (L1) that hatch in the absence of food enter a state of developmental arrest.

Identifier: WBls:0000802
Synonyms: L1 diapause
Parent terms: is a occurrent; is a C. elegans life stage occurring during larval stage; part of newly hatched L1 larval stage Ce

Genes expressed at this stage (1):
- sod-5 (Superoxide dismutase): WBPaper00055847
